RPP2A
Saccharomyces cerevisiae, YeastEnrichr library PPI Hubs BioGRID 2018

Set type: interaction partners of the named gene

Genes (62):
ADA2, ARB1, BFR1, BRE5, CDC28, CLA4, CMR1, DHH1, DSN1, GCN5, GIS2, GLC7, HSP104, HSP26, HSP82, IXR1, MMS22, MPT5, NAB2, NOC2, NOC4, PAT1, PHO4, PUF2, RKR1,
RLP7, RPB3, RPD3, RPL16A, RPP0, RPP1A, RPP1B, RPP2A, RPP2B, RQC1, RTT107, RVB1, RVB2, SAM50, SCP160, SEC10, SGF29, SGF73, SMT3, SNT2, SPB4, SPT20, SPT7, SPT8, SRO9,
SUS1, TAF12, TAF5, TAF6, TAF9, TMA108, TMA46, TOM1, TRM112, UBP3, VID24, VID30
